growth hormone-releasing hormone receptor binding
Macaca mulatta, Gene Ontology annotations

Binding to a growth hormone-releasing hormone receptor.

Identifier: GO:0031770
Parent terms: is a neuropeptide receptor binding
Aspect: molecular function
Evidence codes: IBA biological aspect of ancestor; IEA electronic annotation

Genes annotated directly (1):
- GHRH (growth hormone releasing hormone): enables, IBA; IEA
